Relations of Homo sapiens GNAT1 in curated interaction databases, through Pathway Commons

GNAT1 interacts with ARL5B (IntAct/BioGRID) [PMID 28514442]; BCAR1 (BioGRID) [PMID 33001583]; CBL (BioGRID) [PMID 36470425]; CD177 (IntAct) [PMID 21193407]; DNAJC6 (IntAct/BioGRID) [PMID 28514442, 33961781]; EZH2 (BioGRID) [PMID 36517590]; F2R (HPRD) [PMID 10583385]; KRAS (BioGRID) [PMID 30639242]; METTL14 (BioGRID) [PMID 36597993]; RGS16 (HPRD) [PMID 10878019]; RGS9 (HPRD) [PMID 12119397]; UNC119 (IntAct) [PMID 22960633]; UNC119B (IntAct) [PMID 22960633].